Transcription factor: NFE2 (nuclear factor, erythroid 2) (part 2 of 5)
Species: Homo sapiens
Database: TFLink, small- and large-scale evidence

Targets, continued:
B3GALNT1, KDM2A, EMC2, EXTL3, MCM9, SORBS3, CACNG2, C3orf36, PFKFB4, VWA5B2, LIN52, P4HA1, STUM, DBF4, TTC36, CLEC2D, TMEM54, SHLD1, SFMBT2, ENO3, TXLNG, LEMD3, PSMA2, ZNF443, UTRN,
EIF4H, FASTKD2, PRMT1, RING1, GLI1, SQLE, FAM135A, CCT6B, MYL5, ARHGAP25, CLCN2, LRATD1, PDXP, TM2D3, SNRK, TOR3A, MAML2, GAS6, G3BP1, ALG13, GALC, RBM48, LATS2, SYNPO2L, FAM168A,
NBN, MAD2L2, ZNF521, CCNB2, FBXO27, AKR1B10, CPNE7, PC, CUL3, LHX2, FAM222A, ATRIP, WNT7B, PIK3AP1, ZNF597, KAT6B, USP46, TFPI2, SLC25A1, ACTR1A, ATG9A, PIP5K1C, ALDH18A1, CENPA, ZNF782,
NKX3-1, CDC25A, ZNF146, MTAP, EIF2B3, DLG4, PIAS2, AJUBA, PGAP6, SFXN2, LRRC26, UMAD1, ODF1, UBXN11, NDUFB7, GSAP, SYNGR3, AGAP2, CCDC85C, DLX4, OST4, ZNF787, JRK, GATA3, C7orf57,
LNX1, AAMDC, REXO4, DUS3L, KATNB1, SBDS, REPIN1, TBC1D12, MAP2, SCARF1, FAM161B, POM121L2, LELP1, COPRS, TMEM253, ENKUR, GLOD4, TIPE1, SEPTIN10, HEYL, KIF2A, GCSH, MAGEB1, NME7, LDAF1,
TRAPPC2, KLRG1, C1D, RCOR3, NOC2L, SEPHS1, ATP13A3, NRP1, NPTX1, IQCK, CIT, KPNB1, MRPL12, ZNF587B, TRIM41, PIEZO1, PLPP4, ZNF428, GTF2IRD1, SF3B2, SFT2D3, CD33, KARS1, RABL6, EIF2D,
ENAH, PDE11A, CCDC181, TSN, TMEM245, REXO2, XPR1, POM121C, SLCO3A1, MRI1, SUMO3, DRAM2, DGAT2L6, WTIP, GOLGB1, ACP3, NAIF1, TBC1D10B, ZBTB47, ADRB1, ZNF605, GBX2, DYRK3, LIAS, MMS19,
ZC3H12D, RFWD3, GLA, SEPTIN9, LVRN, CST3, SLC2A5, RNF32, C16orf86, TTC23, UHRF2, DDX52, LMNB1, OXTR, RPS6KB2, REXO5, COLGALT1, LMO7, CAMK1, TCTN2, DBP, CD99L2, BLTP3A, ARHGAP15, ZNF117,
AASDH, IFT74, POLR1F, FH, EPHA4, SLC22A8, PALM2AKAP2, RALBP1, RALGAPB, SYCE3, NHLRC1, SUPT20H, NPLOC4, ADGRE1, PAK1IP1, IP6K3, CCNDBP1, TIGD7, DCPH1, ABCD3, CDK4, S100A4, CLMB, HGH1, ZNF14,
COX7C, ZNF644, NR6A1, EFNA3, NR2E1, FCRL6, EEF2KMT, CERS6, RAB39A, EN2, MDGA1, SESN3, RERE, NME1, PLEKHF1, TMPRSS3, VNN1, AZI2, RGL4, ZNF691, PPIC, RHBDF1, ZNF284, HEPH, PANK4,
MRPS18B, PHF19, MYC, LRRC73, CEP97, PDP1, INCA1, MAP2K6, ZNF160, ZNF581, PIK3C3, UBE2J1, ZNF75D, CD63, C1R, ITK, GJA3, MAP3K9, HMBS, TTC33, CELA3A, GALNT8, GABRA6, UBE2L6, THADA,
TINAGL1, RAB40B, SPAG6, LRRC57, PSTK, RABL2A, PRAC1, SLC17A8, THOC1, PAX8, SMIM24, PRNP, SNAP29, DPM2, TMEM87B, CSF3, BIN1, RGS13, EPS8L1, INPP5J, KAT6A, OXCT1, MEIOC, G3BP2, OR2C3,
CPT1B, GCNT3, ZNF846, ATP11C, TRGJP2, NACA, RAB37, LRR1, ALG2, SAMD11, CYP51A1, PLAAT4, EIF3K, LLGL1, STRBP, XRN1, PPFIA1, UCKL1, TMEM175, PIANP, CRHR1, GABPA, KLHL35, TIMM23B, ORC1,
STXBP6, OR13G1, PDLIM5, CCM2L, CHCHD6, ENPP4, CLU, HDGFL2, STT3A, MYOZ3, STAT4, NTN4, PSMD5, PARP3, VRK2, NDUFB5, CHRNA3, UBE2C, MARCHF4, PCDHGA6, BRMS1, CEPT1, LFNG, PRKAG3, STEEP1,
PUDP, SEC62, RBM41, GALNT3, ADCYAP1R1, TRIAP1, SOCS3, SRP14, CLMN, MTF1, RNASEK, ONECUT2, ZNF668, CARD10, COX17, ALOX5, DPP9, ATP6AP2, OR13C8, ACE, FCHO1, KCNK13, AP4M1, WNK4, SLC25A11,
CHRNB1, KLF2, MECP2, GATM, MORN3, C15orf61, WWP2, SPAG9, PPARGC1B, MEST, KLHL5, USPL1, CEBPZOS, YLPM1, RASGRF1, TUBAL3, CCL28, B3GAT2, ZNF35, SRP72, CXXC4, LRRC14, POLR1H, XK, IQSEC2,
WDR77, NEXN, MYO7B, KBTBD3, ERFE, PRLHR, SUZ12, PPARG, RGS6, GPR156, LRP11, MFN1, NOTCH2, INCENP, SAXO5, ITGA8, SHROOM1, ADGRA2, TMEM132A, DLX6, NCKIPSD, CTSK, CNTNAP3C, BRD8, PARD6G,
TRIM34, DNAJC1, SAMM50, NGEF, FAM124B, SPC24, LCNL1, TRAPPC1, UQCRQ, PPP1R21, SLC45A1, MDFIC, DDX47, HOGA1, MRPL39, YDJC, TRAPPC14, ZXDC, KIAA0753, YIPF1, PPP2R2A, ATP2B2, CPM, ZNF337, PHIP,
SLC29A3, SASH1, TM9SF3, ANO6, UQCC3, HMGXB3, VAMP5, MSRB1, PRSS23, COQ10B, PTMA, MOB3A, PDK2, TGFB2, MAP7D1, RANBP3, VANGL1, GPR176, TRAV21, PRDX5, KCNE3, ZNF585A, GAL3ST2, CHEK1, MCUR1,
TAF3, CCDC134, KIAA1143, TMEM50B, DCAF7, LYPD3, SPTSSB, TESPA1, DHRS7, DHRS11, MRPL54, CCDC174, PON2, ZMAT3, SAG, NHERF2, DENND1B, CBLN1, CEP43, RAN, PIGN, TCAF1, AVEN, SYNE4, PGGT1B,
SIGLEC14, PPARD, TNPO3, LAMTOR4, SCN5A, PRAM1, JAK3, RSRC1, ARL13B, EXTL1, CBX2, REPS1, TOR1AIP2, QPRT, MYEF2, SPHK2, KCNN4, SPPL2A, CNNM4, FAS, POLR3D, ZCCHC13, DGAT2, CAV2, AVPR2,
MFAP3L, LIMS1, RBP5, EXOC3L2, SRPK2, SMOC1, BCL9L, TSTD1, PTPRO, SACK1H, CCNT1, KDF1, RIT1, TSSC4, FSCN1, ZNF441, JADE3, ARPC5, ACTG1, SERINC3, TJAP1, DNAL1, TMEM74, RHOA, DUSP19,
LINGO1, CERS4, SAMD4A, RUNX2, PROM2, RAB11FIP5, CCNH, P3H3, CYBRD1, POM121, TAF12, CSNK1G1, DIRAS3, GCKR, POMT1, FBRSL1, SFSWAP, VIPR1, LRP5, RELL1, PLAA, TEX9, ETV2, BMP2K, L2HGDH,
TMX2, SEC23IP, RAP1GAP, TDP1, MET, ZKSCAN4, PLAAT3, EIF3D, CXCR4, VCPKMT, MAX, ARHGAP33, MGST2, TAB3, PNPLA7, MTMR10, C1orf52, PPP5D1P, HES4, CUX1, ZC3HAV1, SYT8, ANKRD33B, RASGRP4, AUNIP,
TRABD2B, KHDC1, NR1D1, CREB3L2, BID, TBCK, CASP2, SLC38A12, CYB561A3, FKBP10, PAH, C17orf75, GTF2H5, POLK, MAK, SH2D1A, DHFR2, RGL2, SMARCE1, PPP2CB, CETN3, ZSWIM5, COMMD2, C9, SUSD1,
METTL17, ACSBG1, PSMB7, TSPYL5, GMNC, ATP6V1G1, TYROBP, DELEC1, EME1, FBN1, VPS13A, OSER1, MEX3C, CFAP92, SAMD15, ZNF410, GMFB, ZNF365, FIBP, DNAJC30, FOXRED1, FAAH, DUXB, POU5F1, TMEM9B,
WHAMM, AGPS, NUP42, NKD2, SFRP5, FYN, RGS3, MDH2, SCN9A, PFKM, SHBG, EIF4A3, PABPC4, DNAH2, AK9, CIRBP, HILPDA, CHRAC1, GHDC, NDUFA5, SAMD7, NDUFA9, CD37, KANTR, RPRD1B,
SLC38A5, CTTNBP2NL, MSRA, ZDHHC14, FCRL4, VPS26A, PRSS2, FAM131C, DOK1, KDM5D, SNRPD1, OSCAR, HEATR1, SIGLEC5, NLRP5, IFT56, PTBP3, LONRF3, CKLF-CMTM1, ACYP2, GAB3, ACSL1, WDR82, TMEM217, PCYOX1,
TRIOBP, VCAM1, EVC, REEP4, FGFRL1, MTARC1, CT62, SRM, WNT10A, ZMYND11, JHY, MNDA, CIAO3, PI4K2A, NIF3L1, DPH3, NUDT2, ZNF740, SLC2A6, LITAF, BPGM, LURAP1, LIN9, SPA17, ZNF783,
CAB39L, LRRC59, CNPY4, ZNF609, MATN1, ABHD17A, CDK19, CYP2B6, SPOCK2, CGB2, UBN1, SGSM1, CTDSP1, PSMA7, DNASE1L3, S100A14, CNTN3, AMHR2, PLRG1, SLC27A5, SV2B, TSC22D2, MDH1B, METTL5, NUDT12,
ADARB1, ZCCHC24, ZNF576, ACER3, IFITM5, MSRB2, KREMEN2, SCG5, LYSMD1, EFNB2, TMEM212, HIVEP1, RTCA, RILPL2, DGKI, KCNJ14, SMO, MS4A2, TMEM52B, IFT122, RUVBL1, TGIF2-RAB5IF, SNF8, ZNF83, PSEN1,
H2BC9, CKS1B, CREB1, EDC4, IFT172, COG6, KRT5, PRSS54, PPP1R12A, GNS, LDHA, RPL23, LPIN2, PPP1R36, ABCE1, CEP57, ZNF232, SMAD2, CACNA2D1, HLA-DOA, MKI67, SEL1L2, JADE1, MBP, CTDSPL2,
ABT1, COG5, MRPL41, ZC3H11D, ZNF878, GFM1, BTD, ZCCHC18, ACP2, RB1CC1, RPL26L1, ATG14, RRP1, FEZ1, MAFA, PDIA4, OPN5, RRP9, CUEDC1, CARS2, FXYD5, TPM4, QDPR, EPHA7, ZCCHC7,
MEF2A, KLHDC7A, MOCS1, STOX2, TESC, SLC12A7, POFUT2, LIX1, NBEAL2, KBTBD13, CEBPD, STXBP5, GPR132, RTKN, SUPT4H1, DISP2, BTBD19, ITGA5, NARS2, FAM241A, SLC20A2, SERPINE2, SRSF9, NSD1, FAM217B,
SLC16A10, MEPE, SEC61A1, RIN3, PLA2G2C, SATB2, SYNM, CYFIP2, GABRB3, CHMP6, RAB39B, SIRAL2, FLII, ITPRIPL1, IRAK1, RNASE2, TRIM6, CHRD, LSM3, VEPH1, CGB3, RAP2A, HMX2, OSGEP, IL18R1,
DTX1, HNRNPUL2, AWAT2, SYK, ZC4H2, MYO1G, POMZP3, CNST, VPS13D, SNAPC3, BAG6, CMC4, GPRASP3, MTG1, F8A1, SPCS3, UIMC1, GLB1L, DLST, RBM10, C5orf47, AP4E1, MESP2, GJB2, BMI1,
ZNF12, TCF20, TBL1XR1, MCMDC2, KRABD1, STAP1, EPHB6, ANKRD22, ST8SIA4, ANGPTL4, TSPAN31, SAP18, GOLGA7B, CLPX, VPS29, IDH3G, NOM1, STARD3, SPATC1, DPYS, CCDC148, ZBTB3, FAM106A, TBC1D8B, PPP1R14D,
SPDYC, HMGB1, SOX13, SLC25A40, TMEM117, ANKRD53, ERI1, MXD4, TSLIG1, NOLC1, TLR9, CHAMP1, NOCT, CTNNBL1, CACNA1C, LRP2BP, USP6NL, PSMC3, OPA1, FES, POLR3A, FARSB, COQ8A, UBE2I, MED16,
SOWAHC, FZD5, ADRA1A, AGTR1, RAB10, TXNRD2, AKR1E2, DLG2, COLEC11, GRAMD4, DMKN, ZNF625, CTSZ, BTN3A2, TUBG1, IFI30, ZFAT, NEDD9, GPX8, HIGD2B, LPL, HSPH1, PURA, SPTBN4, KBTBD12,
GIMAP1, CMTM5, TMEM184B, LGI2, BPTF, PIK3R4, RPL10A, KRT79, RHOT2, ZHX2, PLIN1, SRRM4, ZNF276, COL15A1, ZSCAN10, PPY, GMNN, MED23, S100Z, EXD1, PPEF1, SP100, ADCY2, GATD3B, C5orf34,
SLC19A1, ZNF396, UNC80, TRAV25, ZFHX3, SARAF, IL10RA, CSRNP1, SCAI, SLC35A5, EPSTI1, KYAT1, MRPL17, EXOC6B, SKIC8, APOBEC3G, FCER2, TSPAN10, PRDX2, TMEM192, RNASE11, CD9, TMBIM4, RALB, GIMAP5,
ATP8A1, EDN1, EIF4G2, DUSP11, CD24, BCAR1, CCNG2, HDAC6, IMPDH1, CRYGD, PLD3, IL40, HMBOX1, RFLNB, PLCL2, ZNF683, FMN1, DCUN1D5, SLC35E1, ADRB3, SPAG4, BBS2, EMC6, ZYX, PIN1,
DOK3, C6orf136, TMEM44, TMEM106A, DNAJC21, ASS1, RALGAPA2, HECTD4, TMEM18, ADGRG7, PPM1N, ARHGEF33, CLDN10, SPATS2L, STK10, MAP7D2, EID2, ZNF865, EXOC3L1, C19orf84, SPIB, RYK, PITPNM1, ARL4D, IL18,
ABCC5, TIMM17A, ABCA9, MBD6, PPIL1, TFCP2L1, TLN2, GBGT1, TEX2, NPIPB2, ZNF217, SNAP91, EPHA2, WSCD1, CLPTM1L, TMC4, FBXO45, H4C1, PPP1R1C, DCAF4, WBP11, CD177, QTGAL, MYRIP, ATP6V0D1,
SP110, HYOU1, GRID2, TSNAX, ARHGEF1, CTNND2, CCS, PLEKHB1, RAB24, ZNF333, BCS1L, HEXB, GOLT1A, CFAP61, VPS13C, RNF114, TWNK, ZNF383, FXYD7, CALHM5, MAPK3, PDCD1, PPAT, CARD19, GPX4,
GABRA2, SEPTIN2, SH3BGRL, MED19, SIX1, YPEL3, YIPF6, MICALL2, OSGEPL1, TTLL1, MAGED2, SLC22A4, MT-ATP6, THRAP3, HRH3, UGT1A6, BSND, CLN3, GPRIN2, HEATR4, PBX2, TMEM255B, TET3, TMEM101, ARAP3,
PLLP, STX17, GH1, SHISA4, LSS, KCNA6, PIK3R2, NIPBL, UEVLD, RNFT2, FANCA, CDH5, MTRFR, IL2RA, SORCS1, MIEF1, INPP5D, TCEAL4, CRB1, TRAPPC2L, ARHGEF2, EIF1AY, UTP4, TOR1A, DIMT1,
ZNF530, FKBP5, GAMT, DUSP9, S100A5, RHOV, CAMK1D, PIAS1, MRPS7, COL13A1, PTTG1, MKNK2, IAH1, ZNF653, CFAP276, UBAP1, GTPBP8, ZNF579, SPTB, SLC2A14, CYP4X1, UPF3A, MCM4, STARD9, CATSPERT,
TANC1, ALDOA, CLCN4, SERGEF, VTI1A, TRAPPC3, FN3K, SLC9A9, TTYH1, CDC6, KRCC1, STYXL1, SPCS2, SNTG1, SIN3B, COQ7, PDCD6, FBXL9P, TERT, SNCB, PGPEP1, SMIM11B, GRIA1, NTAQ1, SELENOH,
LAMA5, FOXP4, CERS2, ZNF577, TXN2, ADCY5, MTARC2, EMX1, SRXN1, GIT2, CHMP3, NECAB3, INTS6, TGFA, PFDN5, RGP1, SYCP1, MICOS10, TBKBP1, YPEL4, ABHD14A, SF3B6, ENTPD7, IMP4, YBX3,
PGM2L1, FAM219A, KGD4, PSEN2, EXOC8, CTNNAL1, NIP7, XPO5, SETBP1, DPF3, CASP3, GMDS, FBXO7, ECSIT, MOCOS, TMEM183A, PGLYRP3, SLC39A14, TCEAL1, ZNF134, C4orf50, IGHD1-1, NECAP2, THBS1, HDHD5,
HNRNPH3, CTU1, GNG8, VPS37B, KMT2D, ANKHD1-EIF4EBP3, MYO10, MRPS9, VWA5A, C17orf67, ADAM10, XKR4, CDC42EP1, DDC, NENF, SPRED1, RCOR1, UROS, MUC1, SLFN13, PTP4A3, ZMYND19, ABRAXAS1, SARNP, AIMP2,
EDDM13, AGAP3, ARHGEF4, P2RY2, ACTR10, TBC1D13, PSENEN, PTPN7, ZBTB26, CIBAR2, ZBTB48, SSBP1, NAF1, BCKDHB, NR0B2, SPRY1, PPP1R8, MCM3, EGR2, SULF1, INPP4B, HGSNAT, LRRC40, RANBP9, EEF2,
IRF2BP2, BHLHE40, GPR137B, ARL6IP5, CHCHD2, HRG, IFNAR2, ACBD6, PTPN14, ZNF687, ZNF48, SUV39H2, HEATR5A, TONSL, BPNT1, SUGP1, BUD31, HMGB2, KLHDC8A, UQCRH, RFC2, SLC25A32, RILPL1, SLC19A2, MEF2D,
PRKD2, DNAJA3, AP1G1, CHMP4A, ZNF611, SERPING1, IL17RC, TMCO1, SUPT7L, CYP26A1, RSPH4A, POLDIP2, CAST, FBF1, R3HCC1L, ZNF547, DARS1, RMC1, BTLA, SPEF1, TBCE, TOX2, NR2F6, PPP1R13B, OSGIN2,
LAIR1, TYW1B, PDCD2, ATP6V1H, RAD51AP1, INTS1, PPOX, TMEM53, QKI, ERF, ZNF296, ENPP2, TFR2, MAP2K5, CCT7, TOR2A, FAM218A, ANKRD34A, NCOA5, SHC4, NXF1, CHMP1B, TAF8, TRBJ1-3, PTGR3,
EIF2A, RNF19A, GIPC2, SLC9A4, FCRL2, LETM2, AHSA2P, BSCL2, FGD1, CENPI, SCLY, APOBEC3H, SPAG17, ADAR, SLC25A10, MTSS1, S100A9, CTC1, HOXC9, ZNF189, DYNC1H1, ARMH3, FGF11, ELOC, ERBB4,
TNFSF18, CCND3, SPOCK1, ANKRD16, MS4A7, LZTS2, LRRC1, ATP2A3, ANGEL2, CCDC18, CIMIP2C, TTC9, ZNF701, PLA2R1, DENND4A, ZMYM2, NOX4, ADPRS, TRAV10, PHRF1, OR10A4, PDE1A, TMEM158, EMB, CCDC90B,
SLC36A4, ADSS2, ZBTB2, VAPA, SSNA1, INSYN2A, NUP43, DNAJC10, SLC16A9, MC1R, ADRA2A, EPAS1, MBTPS2, SAT2, OR8B8, RAMP2, ZNF419, TRIM54, IDUA, MS4A5, ABHD3, EEIG2, WDFY3, ALDH1A3, TMEM64,
TBC1D5, TMEM203, SPAAR, ZNF354C, SMIM15, EPS8, PPA1, ARID2, ANKRD55, EXOG, ADAT2, SLC1A6, CDT1, EMP3, CYC1, PYROXD2, TNFSF4, SMCO4, PACS1, DOK5, AKIRIN1, IQCB1, KIFC3, KIT, KATNA1,
FERRY3, IPO8, C1RL, SERPINA12, CCDC8, ZNF678, SYT3, FEZ2, TUBB4A, ZNF239, SENP8, PLPP7, RAPGEF6, IL10RB, BHMT2, GPRASP1, FDXR, COG2, RPL38, CD68, PRKCE, GAL3ST1, IGSF22, RMDN1, TSGA10,
USP3, POU2F1, USP40, CTSE, BASP1, ARHGAP30, C8orf82, AURKB, WNT11, SPDL1, PIM2, TMEM201, ACSM4, IL20RA, LSM5, TP73, MMAA, POLR1G, HSD17B8, MAST1, PRRT1, PER1, POFUT3, P2RY10, GPR157,
HEXA, PCYT2, HLX, ESRRA, ACAP3, ADAM8, PCOLCE, STRADA, GIMAP8, FYRD1, ARHGAP12, CATSPERZ, ERN1, SMPD1, RPL32, GCLM, SLC25A5, RACK1, ACTMAP, MERTK, ANKRD33, TMEM200A, TAMALIN, ATP6V1E1, UNC119B,
MFAP1, IZUMO3, ALKAL2, SLC26A10P, MYO18B, POLE4, AIRIM, ELAC2, TRAV6, LDHD, RBPJ, PSMD11, LIPC, COL6A5, NKX2-1, PRPF38A, KIF19, RHEB, TRMT11, RAB3B, TP53INP2, C5orf63, NEO1, GPC6, ATG12,
MSANTD1, MGAT4D, SCNM1, RPL36A-HNRNPH2, PHLDA1, RARG, RNASEH1, ACAT1, ROCK1, C11orf16, SLC39A1, HTR3D, SPIRE2, FAAP100, ANKRD36C, CCDC169, HS1BP3, TOM1L2, FKBP1B, F7, DOLPP1, PAEP, METAP1D, SLC25A28, ITGBL1,
STAT1, HSP90AA1, WDR1, PATJ, TXLNB, ICAM5, WNT4, TATDN1, CELF4, FBLN1, NFXL1, CFAP184, SLC49A4, SCX, CCDC107, CTTN, GCAT, ACSS1, PITRM1, NPAS3, MCAM, ANKRD28, KCTD4, TRIM22, TAGLN,
KDM5A, F3, GRIA2, SLFN14, NPEPPS, NRG1, DPH5, ZNF322, TRBV27, TACR2, ZRSR2, RND3, C7orf25, GNAZ, YIPF5, ARHGAP4, TSPAN9, GSTK1, H2BC15, PROSER2, WRAP73, IK, CCDC178, MAFK, ZMYM4,
GINS4, MORF4L2, CYB561D2, MBOAT2, SGPP1, TRABD, GATA5, HEPACAM2, ANAPC16, MICU3, DDB2, CNGA4, HDAC5, WT1, RPRD2, BATF2, H2AC4, SPEG, ZNF487, C2orf66, TMEM63B, EDF1, TFAP2D, FYB1, ADA,
DNAJB13, CDK20, VAV1, HDAC2, DNAJB5, NUAK2, SLC2A4, RPL9, ZNF197, EHBP1, EFCAB14, ZNF426, WASL, SMTN, LINS1, DDX23, DZIP1L, MTMR3, FAM162B, ASPA, AKR1B1, HECW2, MMP11, MKKS, TAOK2,
KLF11, PHLDB3, CRIPAK, HPS5, CCL8, RFTN1, LANCL3, AHCYL1, RLIG1, CADM4, VPS28, ZNF446, NMNAT1, GFRA2, THBS4, ADAMTS13, INSL4, ATL2, HFM1, CCDC194, CLIP2, CPSF7, CFHR1, USP1, SPTBN1,
HERC3, TMTC4, FCN2, SH3GLB1, TM9SF4, AGPAT4, MROH5, NKX2-3, CFAP20DC, ZC3H15, ANXA13, NCOR2, CCKBR, DPYD, RIPK1, AGO4, TXLNA, ADAM11, S1PR4, ABHD16B, ANKRD1, PTH2R, TTBK1, NDUFA8, AVP,
CAMK2D, FAM171B, SLX4, DST, IL16, LTBP4, CNPPD1, HUNK, ZNF84, TTC9C, ADGRG5, MACF1, PRKN, LYPD6, RNF169, IL34, PHB2, ADGRG6, CANX, PRKAR1A, KAT8, ZNF724, DUSP18, IFIT5, ZNF221,
C1orf162, SLC29A1, CYB5B, ALOX15, MYBL1, YIF1B, FAM81B, ATXN2L, ENO2, GTF3C3, PLEKHO1, MIF, ISYNA1, CDO1, CIBAR1, NDRG3, MCF2, ZNF500, ELP6, CLDN16, ICA1L, KLF1, SP6, PMF1, DGKG,
LRIG1, FOXN1, EXO5, BCL6B, DOK7, PRMT2, GATB, CARD8, PPP2R5C, SLC35E2B, CNBP, GPRC5A, MRFAP1, SORD, CHKA, FRMD4A, MANEA, KLF16, WDR75, FZD6, WDR83OS, SNX3, TIGD6, RXFP3, GBP2,
PTPN1, TMSB15B, FAM171A1, NOL9, IQCF2, NELL2, PGM3, C12orf57, SNAPIN, IL20RB, TLCD3A, CYP4F11, TMPPE, SLC27A4, NPC2, GDPD2, PHYHIP, PTX3, STRA6, PFN4, TMEM231, TMEM150A, CFAP144, SDHAF1, TYK2,
TRBV20-1, TTLL5, NABP2, LHFPL1, EPB41L3, NSMCE3, RGS5, DYDC1, CDK5, GRPR, EIF5A, ASMTL, PIERCE1, FXR2, PEX11B, OCIAD2, SIX6, KMT2A, MRPS21, TOMM34, PICALM, KCMF1, RCCD1, KHDC4, MECR,
TMEM45A, DNAJC18, ABCB8, CFAP206, NDUFB2, PTH, BDH1, CRBN, MZF1, GEMIN6, CD70, LRP10, PFN3, ASTN2, MTO1, BMP8B, H2AC21, DDIT4, ZNHIT6, CD4, RAD54B, KRTAP12-4, HECTD3, CUZD1, PPME1,
TBC1D25, MYO1D, CTBP2, ZNF512B, LRRC8D, SHISA7, SYN2, ADCK5, MATR3, PLPP1, MACIR, IMMP1L, SRBD1, ZNF141, TMEM198, TBX5, PURG, OSBPL1A, CREB3L1, DNAJC25-GNG10, SIGLEC1, MPV17L2, SLC35G4, MAP3K7, NAB2,
CCDC71L, ESRP1, LRRC8A, AUH, LYRM9, ALG3, TCAF2C, KAT7, USP32, TRBJ2-7, NUP35, BABAM1, ZFP30, TIMM29, CORO6, PROKR1, KCNJ18, ERI2, ZNF71, LRIG3, TGFB1I1, UBA7, MAFB, PIK3R5, CORO2B,
PCDHGB6, PCDHGC4, ACYP1, TMEM63A, TKFC, RFX5, COP1, CMTM4, ZC3H10, PLA2G12A, FASTKD3, MED25, SLC10A3, RPS25, NKAPD1, COQ6, NMT1, OLFML2A, SORT1, CNTRL, APEX2, ERCC2, C22orf42, ARHGEF28, BCL7A,
SLC7A1, TPST2, RAB30, MSANTD4, FCMR, CHPF, DKFZp434P228, PLCB3, CYP2U1, CREB3L4, WBP1L, ATP6V1E2, JUND, CPA6, CLN5, RPS7, CCZ1B, CADPS2, CLCNKB, ACTN1, SHPRH, NMRK1, PYCR3, NUFIP2, NACC1,
TRIM37, NEK8, ABHD12, SLC35F2, SERPINB9, PSMG4, COG1, PTPRA, GBF1, LHFPL7, ATXN10, SAP30BP, COL12A1, KRIT1, CDIPT, CHRDL1, BCAN, ZNF367, ZNF649, MINDY1, SF3A2, CASC3, DMRT1, CDYL, SOST,
LPCAT4, CSK, SNX8, FAM163A, PGS1, PDHB, OR4D6, LRRC34, TCEAL3, GTF2H1, SLC26A4, AMOT, GSN, FCRL5, TRIM56, DOCK11, ABHD4, MAP3K15, R3HDM2, SLC25A24, RCC1L, NEK6, SMIM30, SERBP1, AS3MT,
MMP13, RMDN3, GNAI2, VWA1, KTN1, ABHD17B, ARHGEF9, MANF, XKR5, PTPMT1, TTC14, TMEM102, TRAPPC9, ZNF433, ABCD1, KIR2DL4, SMPD2, CGREF1, ANKRD50, ABCC12, ASIC3, DIABLO, INKA2, CBR1, TRMT6,
RPL41, PLA2G1B, ARMC3, HIRIP3, YRDC, MND1, WHRN, SRP9, ACTL6B, C2orf92, ASPG, UBE2D2, VPS16, BRD4, PTPN13, FGF6, CLEC1A, NUSAP1, GFY, NKAP, ATP2C1, PRKCI, EYS, CNOT11, ZNF532,
TAF2, PRKD3, SIRPB1, PDZD2, HESX1, ARHGAP23, SLC39A7, SNCG, SLC20A1, TSEN2, ALDH5A1, LEFTY1, NAA60, SHOC1, USHBP1, CDKN2AIP, SMIM8, HOXD11, COMMD10, FHIP1A, ISOC1, SAP30, HIVEP2, CHMP7, TULP1,
SC5D, UGGT2, ADGRE3, KCNG2, SNX22, EPG5, PTPN23, ZNF790, CSMD1, SUCLG1, BRMS1L, TM4SF5, PSTPIP1, TRAJ22, PDK4, ADPRH, CCDC112, KANK2, MSC, UBAP1L, ATP8B2, PROSER1, LRRN1, PPP1R3D, SOX8,
FAXDC2, BMP7, CHMP5, DNAAF5, KHDRBS2, CLEC12A, EHF, TRAPPC11, KPTN, WHR1, NUDT5, FCGR3B, AKIRIN2, MAP2K4, S100A12, AHNAK2, ATF4, SCAMP2, SPATA12, SLC22A16, COQ4, TMEM269, RAET1L, C1QTNF3, GPT,
ACBD3, PLXDC2, PTDSS1, TSPAN6, COMMD6, ZNF682, ZC2HC1A, PPFIA3, ZNF571, LSM6, METTL2B, ALG14, TTC7B, ELAPOR2, NUDT16L1, LRRC37A3, GIPR, TXNL4B, KRTAP16-1, S1PR5, AK6, TDH, GMPR2, RBM4, FGD6,
UCP3, NLN, DMRT2, ESPNL, FIGNL1, KCTD5, PLVAP, VWDE, NEURL3, RGS7, RAB3IP, NFE2, HSPG2, FBXO17, ITPKC, KLHL31, IGLV3-21, AMDHD2, CATSPERG, COQ2, ALDH3A1, KPNA5, BECN1, NUF2, MAP7D3,
EPB41L4B, PRKG1, ASTN1, CIPC, ANAPC10, LGALS9C, MRM3, ZNF491, DEAF1, CCDC68, PDXK, TRBV12-5, FAM53A, NINL, ELFN2, UAP1, BRD2, KLF3, HMG20A, CSHL1, OR2T4, LGALS2, ZNF563, WEE1, KLHL9,
HSCB, AFG2A, ZNF66, DGUOK, MPHOSPH6, OLFML2B, POLR3GL, YBX2, INTS6L, IGLV3-10, TRAJ28, CUL4A, RADIL, RNF168, SF1, KDSR, C21orf58, IL11, GZMM, LARP1, CCDC167, BCLAF1, GAK, ATP8B1, DPCD,
IL3RA, TSNAXIP1, DRC3, SIPA1L2, DDX17, CD59, PCGF5, GPR3, HBQ1, WDR31, MRGBP, TBC1D2, CHAC2, ADGRB2, CD47, ZNF596, ZNF329, IFT25, CD74, CARD6, ADD1, NDUFAF3, AFP, FNIP2, NGRN,
SLX4IP, PNRC1, ADAMTS7, MIER3, TTF1, ZSCAN20, MED24, PPP1R3A, BOLA1, SAMD14, PNKP, ZNF154, CD72, TOMM22, PTPRC, INTS8, ZNF594, ATAD3B, SHFL, AK7, NRSN1, MCEMP1, NDUFV1, KCNAB2, RABGGTB,
DHX34, PRKCQ, SLC38A11, STEAP1B, RPH3AL, GPR173, RIMS2, HAPLN2, CSTF2T, BDP1, TDRD12, BBIP1, C18orf54, ALG1, JARID2, IL1B, ZNF614, SLC44A4, PLA2G4C, RNF150, LDLR, MMGT1, SPTA1, PVR, CD200,
SDC2, KIAA1671, TMEM94, ZNF737, HTATSF1, OOEP, COX7B, SLC35E4, CEBPZ, PTGES, DCAF6, USP47, BEST1, ZNF804A, GUF1, NMT2, MAF, NBPF15, SLC4A5, ZNF292, UBA5, CCDC28B, FGFR1OP2, TMEM214, TMEM39A,
KLHL8, CROCC, RPAIN, MTERF1, SARDH, LIMK1, AKNA, ZNF829, KCTD12, SLC38A9, SCNN1D, STARD6, NFS1, DHX38, MUC2, NUP133, GALNT1, CREBL2, UBTF, TRIP13, TMEM230, OAT, TBC1D22B, WDHD1, SMIM10L2B,
RWDD2A, WFDC3, GINS1, ERGIC2, ZNF215, PRAC2, EXOSC8, YWHAH, EIPR1, RAG1, PKD1, PDE10A, SOBP, MTX1, MRPS35, SAMD13, MLLT10, ECHDC1, SNAP47, CIMIP1, TNFSF14, TDP2, NEUROD4, PCDHGA5, NGFR,
TIMP2, ZNF445, SPATA7, ODAD4, ATP5MK, FBXL4, FAT1, ALDH9A1, DNALI1, TRIM61, BEX1, PMFBP1, TMC8, LCA5L, NCLN, TLR5, ZMYM5, NYNRIN, AMBRA1, GFOD2, SRPRB, PRDX3, DEMA1, FNDC11, JAZF1,
THAP5, TIAM2, CYP46A1, EPHB3, NSUN3, SF3B1, BCKDK, TULP3, NOG, VSTM5, TEX48, MT-CO2, ARMC5, ATAD2B, POFUT4, NLRP3, CHIT1, TMSB4Y, PDSS2, C1QTNF1, PRDM10, MYO19, EOGT, RSPH14, GEMIN5,
ZC3H12C, RAB40C, CA3, SHISA2, RWDD4, JAGN1, RPIA, TMEM42, HLA-DOB, BTG2, FRAT2, FERMT3, ANXA1, PRDM11, CLTA, HOXD12, PWP1, KIAA0586, CYP3A4, POU4F3, CDK8, FOLR3, DNAJC3, CYP27A1, PGRMC1,
TATDN3, PLEKHA2, ADCY4, CCT8, KANK1, SLC16A3, NRIP1, PLEKHO2, TCTN1, CD248, ZBTB11, HOXC5, C1orf105, TMOD1, POLM, RIPOR3, CCT5, TERF1, SCML2, CR1L, SPACDR, TBCD, SIPA1, KLHL20, LMO2,
CIB4, CPXM1, EIF4ENIF1, FGF1, PHKA2, FIGN, ZNF30, GPR63, ZNG1E, ISM1, MSTO1, PDLIM4, ACVR2A, NFATC1, SLC14A2, P2RY11, VEGFA, NIN, S100A1, RUNDC3B, SMG1, TNC, PKHD1L1, TRIM23, RPAP1,
SCN7A, FLCN, CCDC175, CLCNKA, GLIPR1, SHMT1, AKT3, PLAT, ARL1, UBE2V2, C1QL4, SASS6, FAM178B, POC1B, TRMT1, BLVRA, ZDHHC5, CCDC191, LRRC74B, MDM2, PILRA, ZNF320, MAP2K7, VHL, RAB7A,
CEP44, PGBD1, SPTBN2, CBY1, RBMS1, GPR19, NOD2, HS2ST1, SLC7A8, IGHV6-1, MTMR12, IFRD2, ILF2, PIK3IP1, MBOAT7, DCAF15, ZNF510, RHOBTB3, SSH3, CENPS, ZBTB21, RTL9, THBS3, MTBP, CFAP36,
REL, KCNJ4, SRRD, PIGP, THUMPD3, PODXL2, AJM1, SIVA1, MRPS17, ERMARD, PCDHGA11, RIN1, RAB5C, SERINC2, NDOR1, POP5, MED12L, CBLC, TRAV9-2, ZNF136, SACK1G, PLEKHM3, DNAAF6, CDC7, VAMP2,
ARHGAP17, AP1B1, ZNF90, BMP1, MYORG, CES4A, MYCBP2, TRAJ12, CTF1, WDR36, ATP1A3, ZAR1, BCL2L1, HLCS, CCDC126, GNPDA1, EIF2B2, PTPRG, GPX2, FOXF2, IGLV10-54, CCNO, RIMKLA, ERH, NRAS,
CCZ1, BEX2, CYBA, HSPB9, IDNK, FZD9, ZSCAN16, GPR137C, SPC25, LTBP2, SPINK9, SH3PXD2B, PCDH9, SLC26A8, DMWD, ADO, XKR6, KIF3A, CCPG1, EIF4EBP1, RHOF, NF1, IZUMO4, ELAVL3, GDF6,
STBD1, SGTB, GRWD1, FDX1, ENY2, CCDC187, HSD17B7, JAK1, COX6B1, ZNF525, NME6, RPL4, RBM19, VAMP1, ATP6V1G2-DDX39B, MAP7, HDGF, TSPAN14, HORMAD1, NSUN5, CCDC60, GPR78, INTS5, ANP32A, UBA1,
CDYL2, EXPH5, ADM5, ANKRD20A3P, CALML4, UFL1, DUSP22, IFNW1, PRR12, PDE5A, SCGB2B2, LETMD1, GALNT12, IGSF9, RPL18, MEGF6, CSMD3, DCTD, HIKESHI, CTXN2, LAT, CFAP119, THRSP, ENTPD1, LYRM2,
SUCLA2, UBE2H, FMNL2, ZNF875, ZNF185, SLC7A2, INHBE, TPD52L1, DMGDH, LAMTOR3, ZBED3, LMAN2, DTNBP1, CLIP3, ATP1B3, ALPL, MAP3K14, NEFL, ATPAF2, ANO3, MEF2B, TAPBPL, CDH23, CDH26, DLX2,
UBTD1, SIX5, APEX1, EIF4E, TNIP2, FAM149B1, PALS1, PSMG3, IARS2, NADK2, FGF12, GCC2, ZNF837, KLK15, TEX44, SNAI3, FTCD, KDM1A, NDUFS1, CDKN2D, PERM1, TAGLN2, MADCAM1, OR52I2, PLEKHG2,
PSMD2, LRFN5, AGTRAP, LMO1, EPHA5, BUB3, HOOK2, CNN1, KCTD16, MCFD2, FOXK2, STRAP, SLC25A46, DOC2B, B9D1, GTPBP1, CLINT1, CD80, PCBP4, CTXN3, ANKRD44, LRRC4, MYDGF, CHRNA6, NCBP2L,
TMEM74B, ZSCAN22, BAX, RBFOX1, STRADB, ALDH1B1, NFIA, IL17RE, MDP1, SPRTN, PRKAB1, GOLGA5, SPRYD4, PAX6, GRPEL2, EIF2B5, RALGDS, CHURC1, MYO3B, TMUB1, ATP2C2, GNG2, WAC, SMG7, ABI2,
NMI, HMGN4, ZNF354A, MTMR8, P4HTM, RTRAF, NOTCH1, TRAV8-2, RCAN1, FAN1, EXOSC10, MAP4K5, ERI3, DOLK, ORAI2, ARPC3, DMRT3, ASPSCR1, P4HB, FNBP1, RAB3D, ADHFE1, FADS1, PDF, CZIB,
P2RY13, HPX, DCP2, GRIK2, VOPP1, CCL4, NOL4L, PTK6, CEP192, CFAP54, EID2B, PDGFB, HBA1, GADD45A, SLC27A2, SUPT5H, SAMD4B, SELPLG, MICAL2, DVL3, TPRG1L, CNR1, SEC61G, FITM2, STK16,
GLRA1, UBR1, SMARCD3, HYI, H6PD, LGR4, MEIG1, MSMO1, TPD52L2, ZNF432, ABHD2, SPO11, SESN2, SON, OGDH, CCDC6, TMEM207, KCNK6, SLC26A6, PAM, NCCRP1, SIAH1, CLK1, SMARCAD1, KNSTRN,
GUSB, RBM8A, NIBAN1, ANKRD20A8P, SHISA3, DDX3X, PKN1, ZBTB12, ANAPC2, STK11IP, C1QC, SESN1, HAUS7, RND1, CXorf38, FUCA2, PRKAR2A, RASEF, CDH15, ATP5MC3, TRIM52, HSPB7, MYO15B, ANKRD7, IGLV3-19,
APOBEC3B, MPI, LOC402624, CAMK2G, MMP28, ISL2, ACOT1, ANKMY1, FDPS, SRRM1, AKAP13, FGF19, TOGARAM2, DDX56, SEC24A, GAPT, SLC5A6, TTLL12, AREG, FOXM1, ZCRB1, RNF122, FXYD1, VPS35, SLC16A13,
RAD50, KCNK5, PRPSAP1, POP1, SP140, RAB6A, CMYA5, MLLT1, SLA, MED20, IKBKG, PFDN6, ACACA, HP1BP3, SELENON, EMC10, KCNIP3, RBBP5, PCF11, IPPK, SSBP3, CFAP96, DHX32, ATG16L1, ELOVL4,
IL9, TPM1, MRC1, PEDS1, C1orf87, DNAJC6, RPGRIP1, NLGN2, CNOT8, SLFN12L, SLC52A2, JRKL, PRELID3B, GDF5, PLEKHM2, TEX19, ASNS, COMT, SEMA4A, UMPS, ACAT2, C1orf116, PLEKHH2, MPPED2, CHD9,
ZBTB24, PLAAT1, TBX21, FAM237A, MYL3, LSP1, GATAD2B, SYN3, NR5A1, ODF4, MAN1A1, RASSF2, SIAH2, PEX3, KRAS, CLTC, ARL6, TLE7, CEP72, SIPA1L1, CIMIP4, DNAJB12, BARHL1, CLYBL, ETFDH
